Organism: Homo sapiens
Source: Harmonizome dataset Pathway Commons Protein-Protein Interactions
Set type: interacting protein
Association: protein-protein associations from low-throughput or high-throughput protein-protein interaction data
Measurement: association by data aggregation

Genes (119):
ACTA1, AKT1, APP, BACH2, BCAR1, BTK, CAD, CALM1, CCT2, CDC42, CDK1, CLEC3B, COASY, CRK, CRKL, CSNK2A1, CSNK2B, DEPTOR, DPPA4, E2F1, EEF2K, EIF3A, EIF3B, EIF3C, EIF3F,
EIF3H, EIF4A1, EIF4B, EIF4E, EIF4EBP1, EIF4G1, ELAVL1, EP300, ESR1, FMR1, FOS, GLI1, GNAL, GSK3B, HNF4A, HSP90AA1, HSP90AB1, HTT, IGF1, IGF1R, IL2, IRS1, ITGA6, ITGB1, KAT2B,
KIR3DL1, KIT, KITLG, LYN, MAPK1, MAPK15, MAPK3, MAPK6, MAPK7, MAPK8, MAPK9, MAPKAP1, MAPT, MAX, MDM2, MLST8, MTOR, MXD1, MYC, NCBP1, NDRG2, NEDD4, NEK6, NFATC1, NRF1,
PDCD4, PDK1, PDPK1, PIK3CA, PIK3R1, PIN1, PLD2, POLDIP3, PPP1R9A, PPP1R9B, PPP2CA, PPP2CB, PPP2R1A, PPP2R2A, PPP2R2B, PRKCZ, PTK2, PXN, RAC1, RBX1, RHEB, RICTOR, RPS6, RPTOR, RXRA,
RXRB, RXRG, SQSTM1, SRC, STAT1, STK11, SYK, TAF1, TERT, TGFB1, TGFB3, TGFBR1, TGFBR2, TP63, TRAF4, TRIB2, UBC, URI1, XPO1

Gene list: RPS6KB1
ribosomal protein S6 kinase, 70kDa, polypeptide 1. This gene encodes a member of the ribosomal S6 kinase family of serine/threonine kinases. The encoded protein responds to mTOR (mammalian target of rapamycin) signaling to promote protein synthesis, cell growth, and cell proliferation. Activity of this gene has been associated with human cancer. Alternatively spliced transcript variants have been observed. The use of alternative translation start sites results in isoforms with longer or shorter N-termini which may differ in their subcellular localizations. There are two pseudogenes for this gene on chromosome 17. [provided by RefSeq, Jan 2013] (NCBI Entrez Gene Database, 6198)
Link: http://www.ncbi.nlm.nih.gov/gene/6198
